Organism: Homo sapiens
Source: Harmonizome dataset TargetScan Predicted Conserved microRNA Targets
Set type: microRNA
Association: target gene-microRNA associations predicted using conserved miRNA seed sequences
Measurement: association by computational motif search

Genes (89):
NR4A2 PPP4R3A NMNAT2 USP27X SREK1 C11orf58 DDX24 COG6 HDGFL3 ZNF512 DYRK2 PEX13 AFF4 DBR1 FLRT3 SDAD1 LUC7L3 ASB7 ZNF410 DAP PRTG PDZD2 CALM1 MOBP TMEM215
KCTD7 TXLNB BEND4 BMPR1B MAP3K20 PRKCB SLC4A8 NIPBL TXNDC5 C8orf44 ATRN VCL MYPN TNKS2 MICOS10 NTRK3 MET SFPQ FHIP1A PPM1K ASAP3 SNRNP27 SWAP70 SHISA6 PRDM6
PAFAH1B1 CPEB1 TCEANC2 SPCS2 AK3 CTNND1 RUNX1T1 TBC1D12 SORBS1 ZPBP2 ADGRG6 RAB3GAP2 POU4F2 ZMYM2 DCAF7 TECPR2 RAB5B CACNB2 PSMA5 TLK1 NOVA1 ZDHHC8 GNL3L TBC1D15 STX6
ETV1 PCDH19 SETBP1 LIN7C SOX11 DDHD1 MBNL1 LRRC58 DCLK1 GXYLT1 NFIA DCX ZKSCAN2 SEPTIN11

Gene list: hsa-miR-550b
Link: http://www.targetscan.org/cgi-bin/targetscan/vert_70/targetscan.cgi?mirg=hsa-miR-550b
